Organism: Homo sapiens
Source: miEAA, GO Annotations indirect mature

microRNAs (1):
hsa-miR-335-5p

microRNA set: deoxynucleoside kinase activity (GO:0019136)
